GO term: meiotic DNA double-strand break processing
Species: Canis lupus familiaris
Database: Gene Ontology annotations
Description: The cell cycle process in which the 5' to 3' exonucleolytic resection of the DNA at the site of the break to form a 3' single-strand DNA overhang occurs. This takes place during meiosis.
Identifier: GO:0000706
Parent terms: is a DNA double-strand break processing; is a meiotic cell cycle process
Child terms with annotated genes: meiotic DNA double-strand break processing involved in reciprocal meiotic recombination (1)
Aspect: biological process
Evidence codes: IEA electronic annotation

Genes annotated directly (1):
- SPO11 (SPO11 initiator of meiotic double strand breaks): involved in, IEA

Further genes annotated to more specific terms (1):
- C14orf39
